T cell receptor calcium pathway
Homo sapiens, Enrichr library BioPlanet 2019

Set type: genes taking part in a curated pathway
Resource: https://tripod.nih.gov/bioplanet/

Genes (29):
AKAP5, BATF3, CABIN1, CALM3, CD40LG, CHP1, CSF2, FASLG, FKBP1A, FOS, FOSL1, IFNG, IL2, IL2RA, IL3, IL4, JUN, JUNB, NFATC1, NFATC2, NFATC3, POU2F1, PPP3CA, PPP3CB, PPP3R1,
PRKACA, PTGS2, RCAN1, RCAN2
